Organism: Salmonella enterica Typhimurium LT2
Source: iModulonDB, dataset core
Method: independent component analysis of an RNA expression compendium
Expression variance explained: 0.22%

Member genes:
- yjiA (STM4530): putative cobalamin synthesis protein [Function unknown]
- yjiX (STM4531): putative cytoplasmic protein [Function unknown]
- yjiY (STM4532): putative carbon starvation protein [Signal transduction mechanisms]

iModulon: yjiAXY iModulon
Category: Uncharacterized
